Organism: Homo sapiens
Source: Gene Ontology annotations
Aspect: molecular function
Evidence codes: IDA direct assay

Genes annotated directly (2):
- GLRA2 (glycine receptor alpha 2): enables, IDA PMID:23895467
- GLRA3 (glycine receptor alpha 3): enables, IDA PMID:9677400

GO term: glycine-gated chloride ion channel activity
Enables the transmembrane transfer of a chloride ion by a channel that opens when glycine has been bound by the channel complex or one of its constituent parts.
Identifier: GO:0022852
Parent terms: is a chloride channel activity; is a transmitter-gated monoatomic ion channel activity; is a ligand-gated monoatomic anion channel activity
